Set: pharynx
Species: Caenorhabditis elegans
Database: WormEnrichr library Anatomy AutoRIF
Set type: genes linked to the term through PubMed papers that mention both

Genes (152):
aak-2, abu-14, acc-1, acc-2, acr-16, acr-2, acr-7, age-1, alfa-1, ard-1, ari-1.1, avr-14, avr-15, bli-3, bus-8, ceh-19, ceh-28, cha-1, chts-1, col-99, crt-1, csq-1, daf-16, daf-18, daf-2,
daf-31, daf-4, dat-1, dbl-1, die-1, eat-4, egl-17, egl-19, egl-21, egl-43, egl-45, elt-2, elt-7, exp-2, fbl-1, fbn-1, flp-17, flp-2, flp-21, flp-5, galt-1, glc-1, glit-1, gst-14, gur-3,
hlh-6, hsp-16.1, idpp-12, iff-1, ifg-1, ilys-3, ins-18, itr-1, lag-1, lec-10, let-2, let-60, lev-11, lgx-1, lin-12, lin-14, lin-35, lin-46, lit-1, lite-1, mdt-15, mec-8, mig-17, mig-18, mlc-1,
mpk-1, mps-4, myo-2, nape-1, nape-2, nas-12, nca-2, nfya-1, nfyb-1, nfyc-1, nhr-48, npr-28, nuo-6, osm-11, oxi-1, pgp-1, pgp-12, pgp-13, pgp-2, pgp-5, pgp-6, pgp-7, pha-1, pha-4, phat-5,
prdx-2, R148.3, rab-6.2, rft-1, rft-2, rho-1, rict-1, rpl-18, rsks-1, scl-3, ser-7, sfa-1, sgk-1, sir-2.1, skn-1, skp-1, sma-1, sma-2, sma-6, smo-1, spp-1, spp-12, srlf-30, sup-35, sup-36,
sup-37, svh-2, sym-3, sym-4, tbx-2, tni-3, trxr-1, trxr-2, tsp-17, ubc-18, unc-115, unc-119, unc-27, unc-34, unc-38, unc-47, unc-49, unc-51, unc-54, unc-64, unc-68, unc-77, W08E12.2, wrt-3, Y76B12C.3,
Y8A9A.2, zag-1
